# Kdm5b (lysine demethylase 5B)

Organism: Mus musculus
Source: DoRothEA
Confidence scale: A (highest, curated) to E (lowest, predicted from motifs or co-expression)

Confidence C, positive mode of regulation (17):
- Cmip (c-Maf inducing protein)
- Ctnna1 (catenin alpha 1)
- Daam1 (dishevelled associated activator of morphogenesis 1)
- Dnajb12 (DnaJ heat shock protein family (Hsp40) member B12)
- Jarid2 (jumonji and AT-rich interaction domain containing 2)
- Jup (junction plakoglobin)
- Lhfpl2 (lipoma HMGIC fusion partner-like 2)
- Mideas (mitotic deacetylase associated SANT domain protein)
- Myh9 (myosin, heavy polypeptide 9, non-muscle)
- Ppfibp2 (PTPRF interacting protein, binding protein 2 (liprin beta 2))
- Prrc2b (proline-rich coiled-coil 2B)
- Rab11fip4 (RAB11 family interacting protein 4 (class II))
- Rreb1 (ras responsive element binding protein 1)
- Smad3 (SMAD family member 3)
- Synj2 (synaptojanin 2)
- Tgif1 (TGFB-induced factor homeobox 1)
- Vgll4 (vestigial like family member 4)
